# interleukin-28 receptor binding

Organism: Rattus norvegicus
Source: Gene Ontology annotations
Aspect: molecular function
Evidence codes: ISO sequence orthology

Binding to an interleukin-28 receptor.

Genes annotated directly (1):
- Ifnl1 (interferon, lambda 1): enables, ISO

Identifier: GO:0032003
Parent terms: is a cytokine receptor binding
